# amphisome membrane

Organism: Homo sapiens
Source: Harmonizome dataset GO Cellular Component Annotations 2025
Set type: cellular component
Association: gene-cellular component associations from curated gene annotations
Measurement: association by literature curation

Genes (10):
- CHMP1A (charged multivesicular body protein 1A)
- CHMP1B (charged multivesicular body protein 1B)
- CHMP2A (charged multivesicular body protein 2A)
- CHMP2B (charged multivesicular body protein 2B)
- CHMP4B (charged multivesicular body protein 4B)
- CHMP4C (charged multivesicular body protein 4C)
- CHMP5 (charged multivesicular body protein 5)
- CHMP6 (charged multivesicular body protein 6)
- CHMP7 (charged multivesicular body protein 7)
- RNF103-CHMP3 (RNF103-CHMP3 readthrough)

Link: http://amigo.geneontology.org/amigo/term/GO:1904930
